synapse assembly
Homo sapiens, Harmonizome dataset GO Biological Process Annotations

The aggregation, arrangement and bonding together of a set of components to form a synapse. (Gene Ontology, GO_0007416)

Link: http://amigo.geneontology.org/amigo/term/GO:0007416
Set type: biological process
Association: gene-biological process associations from curated gene annotations
Measurement: association by literature curation

Genes (48):
- LRP4 (LDL receptor related protein 4)
- NLGN4Y (neuroligin 4 Y-linked)
- SHANK2 (SH3 and multiple ankyrin repeat domains 2)
- APP (amyloid beta precursor protein)
- PCDHB13 (protocadherin beta 13)
- POU4F1 (POU class 4 homeobox 1)
- GJA10 (gap junction protein alpha 10)
- SPOCK2 (SPARC (osteonectin), cwcv and kazal like domains proteoglycan 2)
- NRCAM (neuronal cell adhesion molecule)
- CDH1 (cadherin 1)
- DRD1 (dopamine receptor D1)
- DNER (delta/notch like EGF repeat containing)
- PCDHB9 (protocadherin beta 9)
- PCDHB4 (protocadherin beta 4)
- PCDHB3 (protocadherin beta 3)
- NLGN2 (neuroligin 2)
- PCDHB6 (protocadherin beta 6)
- SLITRK6 (SLIT and NTRK like family member 6)
- NRXN3 (neurexin 3)
- PCDHB11 (protocadherin beta 11)
- PTEN (phosphatase and tensin homolog)
- SPTBN2 (spectrin beta, non-erythrocytic 2)
- PCDHB2 (protocadherin beta 2)
- NLGN1 (neuroligin 1)
- MECP2 (methyl-CpG binding protein 2)
- GNPAT (glyceronephosphate O-acyltransferase)
- PLXND1 (plexin D1)
- ACHE (acetylcholinesterase (Yt blood group))
- DRD2 (dopamine receptor D2)
- PCDHB14 (protocadherin beta 14)
- NRXN2 (neurexin 2)
- FBXO45 (F-box protein 45)
- FARP1 (FERM, ARH/RhoGEF and pleckstrin domain protein 1)
- PCDHB10 (protocadherin beta 10)
- GPM6A (glycoprotein M6A)
- SHANK3 (SH3 and multiple ankyrin repeat domains 3)
- NRXN1 (neurexin 1)
- CDK5 (cyclin dependent kinase 5)
- NLGN3 (neuroligin 3)
- CACNA1A (calcium voltage-gated channel subunit alpha1 A)
- CLSTN3 (calsyntenin 3)
- MYO6 (myosin VI)
- PCDHB16 (protocadherin beta 16)
- CADM1 (cell adhesion molecule 1)
- DNM3 (dynamin 3)
- DBNL (drebrin like)
- PCDHB5 (protocadherin beta 5)
- NRG1 (neuregulin 1)
